OXCT2 (Homo sapiens): relations recorded in curated interaction databases

OXCT2 interacts with ANLN (BioGRID) [PMID 31586073]; ATP5F1E (BioGRID) [PMID 27499296]; ATPAF1 (IntAct/BioGRID) [PMID 28514442]; BCKDHA (BioGRID) [PMID 27499296, 33961781]; BCKDK (BioGRID) [PMID 33961781]; C1QBP (BioGRID) [PMID 27499296]; CCT6B (BioGRID) [PMID 33961781]; CPS1 (BioGRID) [PMID 33961781]; DARS2 (BioGRID) [PMID 33961781]; DDX19B (BioGRID) [PMID 33961781]; ECH1 (BioGRID) [PMID 27499296]; ECHDC1 (BioGRID) [PMID 27499296]; ECT2 (BioGRID) [PMID 31586073]; HKDC1 (BioGRID) [PMID 33961781]; HSPD1 (IntAct/BioGRID) [PMID 28514442, 33961781]; ICAM5 (BioGRID) [PMID 33961781]; MCCC1 (IntAct/BioGRID) [PMID 26186194, 28514442, 33961781]; MTO1 (BioGRID) [PMID 33961781]; NDUFAF7 (IntAct/BioGRID) [PMID 28514442]; NFS1 (BioGRID) [PMID 27499296]; NME4 (BioGRID) [PMID 27499296]; OXCT1 (IntAct/BioGRID) [PMID 27499296, 28514442, 33961781]; PMPCB (BioGRID) [PMID 27499296]; RHOU (BioGRID) [PMID 26598620]; TARS2 (BioGRID) [PMID 33961781].
OXCT2 interacts with TMLHE (BioGRID) [PMID 33961781]; ZNG1A (BioGRID) [PMID 33961781].